Organism: Canis lupus familiaris
Source: Gene Ontology annotations
Aspect: biological process
Evidence codes: IEA electronic annotation

Genes annotated directly (1):
- LRRK2 (leucine rich repeat kinase 2): involved in, IEA

Further genes annotated to more specific terms (1):
- BORCS5 (BLOC-1 related complex subunit 5)

GO term: regulation of synaptic vesicle transport
Any process that modulates the frequency, rate or extent of synaptic vesicle transport.
Identifier: GO:1902803
Parent terms: is a regulation of cellular process; is a regulation of transport
Regulates: regulates synaptic vesicle transport
Child terms with annotated genes: positive regulation of synaptic vesicle transport (1); regulation of anterograde synaptic vesicle transport (1)
